GeneRIF Biological Term Annotations
Organism: Homo sapiens
Source: Harmonizome
Statements describing functions of genes distilled from biomedical publications

## hypercholanemia
Genes: BAAT, TJP2

## ankle
Genes: BRAP, CDKN2B-AS1, EDN1, MPO, NOS3, TNFSF11

## coralliform
Genes: CRYGD, GJA3

## qrfp
pyroglutamylated RFamide peptide. The P518 precursor protein can be processed into several RF (arg-phe)-amide peptides, including P518. RF-amide peptides share a common C-terminal motif and are involved in cell signaling through G protein-coupled receptors (Jiang et al., 2003 [PubMed 12714592]).[supplied by OMIM, Mar 2008] (NCBI Entrez Gene Database, 347148)
Genes: QRFP, QRFPR

## luteolysis
The lysis or structural demise of the corpus luteum. During normal luteolysis, two closely related events occur. First, there is loss of the capacity to synthesize and secrete progesterone (functional luteolysis) followed by loss of the cells that comprise the corpus luteum (structural luteolysis). Preventing luteolysis is crucial to maintain pregnancy. (Gene Ontology, GO_0001554)
Genes: INHBA, LHCGR

## ss410961577
Genes: IL2, IL2RA

## chenodeoxycholic
Genes: CFTR, HSD11B2, NR1H4, NR3C2, NR4A1, PTGS2

## men1related
Genes: CASR, CDKN1B, MEN1

## s96
Genes: RHOA

## mgcs
Genes: MMP2, MMP9, SPP1

## endoperoxide
Genes: AKR1C3, MIR146A, PTGS1, PTGS2

## pegw34
Genes: EDN1, EDNRA, EDNRB

## ppci
Genes: LGALS3, NPPB

## td7
Genes: CGA, CGB5

## bloc
Genes: CCL2, IL1B, TNF

## mg149
Genes: TLR1, TLR2

## s473
Genes: AKT1, AKT2, CCL3, FOXP3, MIRLET7B, MIRLET7G

## mir665in
Genes: CNR1, CNR2, MIR494, MIR665

## marp
Genes: ANKRD1, ANKRD2

## pentameric
Genes: BMP2, CFH, CRP, KCTD5, NFKB1, TNF

## fibrocartilaginous
Genes: LEP, LEPR

## dibasic
Genes: GAST, HLA-B, KCNK3, NRDC, POMC, YWHAB

## explosive
Genes: ACTN3, CNSN, PLG, TTN

## fgfr2b
Genes: FGF10, FGFR2, SHH

## s272
Genes: CDK1, GTF2H1

## cmo
Genes: CYP11B1, CYP11B2

## sca8
Genes: ATXN8, ATXN8OS, TBP

## trnaphe
Genes: FARS2, FARSB, MT-TF, TYW2

## mir1933p
Genes: MIR193A, MIR21, MIR210

## etomidate
The ethyl ester of 1-[(1R)-1-phenylethyl]-1H-imidazole-5-carboxylic acid. It is an intravenous general anaesthetic with no analgesic activity. (Chemical Entities of Biological Interest Ontology, CHEBI_4910)
Genes: CHRNB4, GABRA1, GABRB2, GABRB3, GABRG2

